Set: CNOT3
Species: Homo sapiens
Database: Harmonizome dataset Pathway Commons Protein-Protein Interactions
Description: CCR4-NOT transcription complex, subunit 3.  (NCBI Entrez Gene Database, 4849)
Link: http://www.ncbi.nlm.nih.gov/gene/4849
Set type: interacting protein
Association: protein-protein associations from low-throughput or high-throughput protein-protein interaction data
Measurement: association by data aggregation

Genes (839):
AARS1, ABCD1, ABCF1, ABCF3, ACLY, ACOT8, ACTB, ACTG1, ACTG2, ACTL6A, ACTN1, ACTN2, ACTN3, ACTN4, ACTR1A, ACTR2, ADK, ADNP, AFG2A, AFG3L2, AGPAT5, AHCY, AHNAK, AIMP1, AKAP8,
ALAD, ALDH18A1, ALDH1L2, ALDH2, ALDH7A1, ANAPC1, ANAPC2, ANAPC7, ANLN, ANXA11, ANXA7, AP1B1, AP2B1, AP3B1, APEH, ARCN1, ARFIP1, ARGLU1, ARHGAP4, ARHGEF1, ARHGEF2, ARHGEF7, ARID1A, ATAD1, ATAD3A,
ATAD3C, ATG7, ATL3, ATP1A1, ATP1A2, ATP1A3, ATP1A4, ATP2A1, ATP2A2, ATP2A3, ATP2B1, ATP2B2, ATP2B3, ATP2B4, ATP4A, ATP5F1B, ATP6V1A, ATP6V1B2, ATP6V1H, ATXN10, AURKB, BABAM2, BACH1, BAG6, BAZ1A,
BCAS2, BCLAF1, BID, BRD2, BRD4, BRD7, BRD8, BTAF1, BTG3, BUB1, BUB1B, BUB3, BZW1, BZW2, CAMK2D, CAND1, CAND2, CANX, CAP1, CAPG, CAPN2, CAPZA1, CAPZA2, CARD10, CARD9,
CARS1, CAT, CCNB1, CCP110, CCT2, CCT3, CCT4, CCT5, CCT6A, CCT7, CCT8, CDC16, CDC20, CDC23, CDC27, CDC37, CDC5L, CDC73, CDK9, CDKN2AIP, CEP97, CHD1L, CHD8, CHEK1, CHERP,
CHI3L1, CIRBP, CKAP4, CKAP5, CKB, CLASP1, CLGN, CLINT1, CLTC, CNOT1, CNOT10, CNOT11, CNOT12, CNOT2, CNOT6, CNOT6L, CNOT7, CNOT8, CNOT9, COLGALT1, COPA, COPB1, COPB2, COPE, COPG1,
COPG2, COPS5, CORO7, CPSF2, CPSF3, CPSF6, CPSF7, CPT1A, CREBBP, CSDE1, CSE1L, CSTF3, CTNNA1, CTNND1, CTPS1, CTPS2, CUL1, CUL4A, CUL4B, CWC15, CYFIP1, CYFIP2, CYRIA, CYRIB, DARS1,
DCTN2, DDB1, DDOST, DDX17, DDX19A, DDX19B, DDX21, DDX39A, DDX39B, DDX3X, DDX41, DDX42, DDX47, DDX5, DDX6, DEPDC7, DHCR24, DHCR7, DHX15, DHX30, DHX9, DIAPH1, DIDO1, DLST, DMAP1,
DNAJA1, DNAJA2, DNAJC9, DNM1, DNM1L, DNM2, DNM3, DOCK5, DOCK8, DPYSL2, DRG1, DSP, DTYMK, DYNC1H1, DYNC1I2, DYNC1LI1, DYNC1LI2, ECT2, EDC4, EEF1A1, EEF1D, EEF1G, EEF2, EFTUD2, EHD1,
EHD4, EHMT1, EIF2B4, EIF2D, EIF2S3, EIF3B, EIF3D, EIF3F, EIF3G, EIF3H, EIF3I, EIF4A1, EIF4A2, EIF4A3, EIF4B, EIF4E, EIF4G1, EIF4G2, EIF4G3, EIF5B, ELAVL1, ELF2, ELMO2, ELP1, ENAH,
EPB41L3, EPPK1, EPS8L2, ERAL1, ERCC1, ERCC6L, ERGIC3, ERLIN1, ERLIN2, ESYT1, ESYT2, ETF1, ETV6, EWSR1, EXOC2, EXOC4, EXOC5, EXOC7, EXOSC10, FAF1, FAF2, FAM222A, FAM222B, FANCD2, FANCI,
FAR1, FASN, FDFT1, FEN1, FERMT1, FHL2, FHOD1, FKBP8, FUS, GALK1, GAPDH, GARS1, GART, GATAD2A, GCN1, GEMIN4, GEMIN6, GFPT1, GFPT2, GLA, GMPS, GNA12, GNA13, GNAI2, GNAI3,
GNAL, GNAO1, GNAS, GNAT3, GNB3, GOLGB1, GPS2, GRK2, GRK3, GSDME, GTF2I, GTF3C2, GTF3C5, GTPBP1, GULP1, HADHA, HADHB, HARS1, HAT1, HAUS7, HBS1L, HDAC1, HDAC2, HDLBP, HEATR3,
HELLS, HIC2, HIP1R, HIRA, HLTF, HNF4A, HNRNPA2B1, HNRNPC, HNRNPD, HNRNPF, HNRNPH1, HNRNPK, HNRNPLL, HNRNPM, HNRNPR, HNRNPU, HSD17B4, HSP90AA1, HSP90AA2P, HSP90AA4P, HSP90AB1, HSP90AB2P, HSP90AB4P, HSP90B1, HSPA12A,
HSPA5, HSPA6, HSPA8, HSPA9, HSPB1, HSPD1, HUWE1, IARS1, ID3, IDH1, IDH2, IGF2BP1, IGF2BP2, IGF2BP3, IKBIP, IKBKB, IKBKG, ILF2, ILKAP, IMMT, IMPDH2, INTS1, INTS3, INTS6, INTS8,
IPO5, IPO7, IPO8, IPO9, IQGAP1, ITGB2, ITPK1, KANSL1, KARS1, KCTD12, KDM1A, KHDRBS1, KHSRP, KIF11, KIF21A, KIF2C, KIF4A, KIF5A, KIF5B, KIF5C, KLC1, KNL1, KPNA2, KPNB1, KTN1,
LANCL1, LARP1, LARS1, LAS1L, LCP1, LENG9, LIMS1, LMAN2, LMNA, LMO7, LPCAT1, LPCAT2, LRPPRC, LRRC1, LRRC40, LRRC8C, LRWD1, M6PR, MACF1, MAD1L1, MAGEE2, MAP2K4, MAP2K7, MAP7, MAPK1,
MARK2, MARS1, MATR3, MCM2, MCM4, MCM6, MDN1, MED12, MED12L, MED16, MED4, MELK, MOGS, MOV10, MPP2, MRE11, MSH2, MSH6, MTA2, MTA3, MTREX, MVP, MYBBP1A, MYH9, MYO15B,
MYO1E, MYO1F, NACC1, NAT10, NBN, NCAPD2, NCAPG, NCAPH, NCKAP1L, NCOR1, NCSTN, NDC80, NDUFS1, NEK9, NELFB, NF1, NFKB2, NIBAN1, NIBAN2, NIPBL, NLK, NOMO1, NONO, NPM1, NRDC,
NRG1, NSF, NSUN5, NUCLEOLIN, NUDC, NUDT21, NUF2, NUP107, NUP155, NUP93, OBI1, OGDH, OGDHL, OLA1, OPLAH, ORC2, ORC3, OTULINL, OXSR1, P4HB, PABPC1, PABPC3, PABPC4, PAICS, PAIP1,
PAK4, PAN2, PARP1, PARVA, PARVB, PASK, PCBP1, PCBP2, PCNT, PDCD6IP, PDHA1, PDHB, PDIA6, PDLIM7, PELO, PFKL, PFKM, PFKP, PHB2, PHGDH, PICALM, PKM, PKN2, PLAA, PLEC,
PLIN3, PLK1, PLOD1, PLRG1, PLS1, PLS3, PNN, POLD1, POLR1C, POLR3D, POLR3E, PPA2, PPFIA1, PPM1D, PPP1CA, PPP1CB, PPP1CC, PPP2CB, PPP2R1A, PPP2R2A, PPT1, PRCC, PRKACA, PRKACB, PRKAG1,
PRKCD, PRKDC, PRMT1, PRMT5, PRP4K, PRPF19, PRPF3, PRPF6, PRPF8, PRR4, PSMC1, PSMC2, PSMC3, PSMC4, PSMC5, PSMC6, PSMD1, PSMD11, PSMD12, PSMD13, PSMD14, PSMD2, PSMD3, PSMD6, PSMD7,
PSTPIP2, PTBP1, PTBP2, PTBP3, PTK2B, PUM1, PYCR2, QARS, RACGAP1, RACK1, RAD18, RAD50, RALY, RANBP2, RANGAP1, RARS1, RAVER1, RBBP4, RBBP5, RBBP7, RBM17, RBM39, RBM4, RBM45, RBM7,
RBMX, RC3H1, RC3H2, RCOR1, RFC2, RFC3, RFC4, RFC5, RFX1, RFX5, RIF1, RNF130, RNF17, RNF32-DT, RNH1, RNPEP, ROCK2, RPL13, RPL22, RPL24, RPL31, RPLP0, RPS13, RPS6KA1, RPS6KA2,
RPS6KA3, RPS6KA4, RPS6KB2, RRM1, RTCB, RUVBL1, RUVBL2, RXRB, SART1, SART3, SCAF8, SCAMP3, SCCPDH, SCFD2, SCRIB, SCYL1, SCYL2, SDHA, SEC23A, SEC23B, SEC24C, SEC63, SEH1L, SENP3, SEPTIN9,
SERBP1, SERPINB8, SERPINH1, SETX, SF3A1, SF3A2, SF3A3, SF3B1, SF3B2, SF3B3, SFI1, SFPQ, SFXN3, SH3BP1, SHANK2, SHC1, SHROOM3, SIN3A, SKI, SLC1A5, SLC25A12, SLC25A13, SLC25A24, SLC3A2, SLC7A5,
SMAD4, SMARCA5, SMARCAD1, SMARCB1, SMARCC1, SMARCC2, SMARCD1, SMARCE1, SMC1A, SMC2, SMC3, SMC4, SMCHD1, SMN2, SNAPC4, SNRNP200, SNRNP40, SNRNP70, SNRPA, SNRPA1, SNRPD1, SNRPD3, SNRPE, SNW1, SNX12,
SNX2, SOX2, SPEN, SPTAN1, SPTBN1, SQOR, SREK1, SRP54, SRP68, SRP72, SRPRA, SRRM1, SRSF1, SRSF4, SRSF7, SSUH2, STAB1, STAG2, STAT3, STK24, STOML2, STXBP2, SUGT1, SUMO1, SUN2,
SUPT16H, SURF4, SYMPK, SYNCRIP, TAF15, TAF5L, TANC2, TARDBP, TARS1, TBL1XR1, TCP1, TECR, THAP1, THRAP3, TIAL1, TIMM50, TLE3, TLN1, TLN2, TMOD3, TMPO, TNFAIP2, TNPO1, TNPO2, TNRC6C,
TOB1, TOB2, TPP1, TPR, TPX2, TRAP1, TRIM21, TRIM28, TRIP13, TRMT1L, TRPS1, TRRAP, TRUB1, TSG101, TUBA1C, TUBA4A, TUBAL3, TUBB, TUBB1, TUBB3, TUBB4A, TUBB4B, TUBB8, TUBG1, TUBGCP2,
TUBGCP3, TUBGCP4, TUFM, TWF1, U2AF1, U2AF2, U2SURP, UBA1, UBA5, UBA7, UBAP2L, UBC, UBE2M, UBE2N, UBE2S, UBE3C, UBL4A, UBN1, UCHL5, UMPS, UNC45A, UPF1, UPF2, UQCRC2, USO1,
USP10, USP15, USP24, USP39, VARS1, VCP, VDAC2, VIM, VPS33A, VPS33B, VPS35, VPS36, VPS51, WASHC5, WDCP, WDR18, WDR33, WDR77, WRNIP1, XPO1, XPO4, XPO5, XPO7, XPOT, XRCC4,
XRCC5, XRCC6, XRN2, YBX1, YBX3, YEATS4, YLPM1, YWHAE, ZBTB7C, ZC3HC1, ZCCHC3, ZMPSTE24, ZNF638, ZWILCH
